Organism: Mus musculus
Source: RegNetwork

Targets (549):
1500009L16Rik, 9130221H12Rik, Abhd10, Abhd13, Accsl, Acrv1, Adcy2, Adgrg1, Ado, Aff2, Aftph, Agmo, Agps, AI597468, Alas1, Amigo2, Amtn, Ank1, Ankmy2, Ankrd37, Ankzf1, Appbp2, Arf6, Arid4a, Arl15,
Arl6ip1, Armcx5, Arpc4, Asb3, Ascc2, Asph, Asxl2, Atad2, Atl2, Atp11c, Atp6v1g1, Atxn1l, Awat2, Azin1, Bag1, Bambi, Barhl2, Bax, Bbs9, Bbx, Bcat1, Bcl10, Bcl11a, Bcl2a1b, Bcl2a1d,
Bmal1, Bnip3l, Bpifb2, Bptf, Brd2, Brinp3, Btbd7, Btbd8, Cacnb4, Calcoco1, Camk2b, Camkv, Camta1, Cand1, Cat, Ccdc122, Ccdc88a, Ccdc93, Cct6b, Cd200l1, Cd200r3, Cd28, Cd9, Cdh9, Cdipt,
Cdk13, Cdk2ap2, Celf1, Celf2, Cep290, Cfdp1, Chchd1, Chd2, Chd6, Chic2, Chmp5, Chst11, Cldn25, Clec4d, Clta, Cmss1, Cmtm8, Cnnm2, Cnnm4, Cog1, Copb1, Cox6b1, Cpd, Cpeb1, Cpsf6,
Creb1, Creb5, Crebrf, Csf2, Csnk1d, Ctdspl2, Ctsf, Cx3cl1, Daam1, Dach2, Dazap2, Dcaf6, Dcaf7, Dcun1d5, Dcx, Ddx17, Ddx3x, Dhx40, Dio1, Dipk2a, Dmtf1, Dnajc12, Dnmt1, Dpy30, Dr1,
Dst, Dstyk, Dtwd1, Dus2, Dynll2, Dyrk1a, Eaf1, Ebp, Efhd1, Eif4e, Eif4g2, Eif5b, Elavl2, Elavl4, Emcn, Emx1, Enpep, Epc1, Epc2, Epha7, Erc2, Errfi1, F13b, Fam171a1, Fam20b,
Fam81a, Fbxl12, Fcho2, Fgfr1, Fndc3b, Foxp1, Foxp2, Frmd6, Fut8, Fut9, Fzd7, G3bp2, Gabra1, Gabrb3, Gabrg2, Galnt16, Gbe1, Ggnbp2, Gle1, Glra2, Glyr1, Gpatch2l, Gpc3, Gpc6, Gpm6a,
Gprc5b, Grk5, Grm4, Gsk3b, Gsx2, Gzma, H13, Havcr2, Hipk1, Hivep2, Hlf, Hmbox1, Hmgb1, Hnrnpa1, Hnrnpa3, Hoxd8, Htr4, Iffo2, Igfbp4, Ikzf2, Ilf3, Impa2, Ing2, Inpp4a, Inpp4b,
Inpp5a, Insig2, Ip6k2, Ipmk, Iqsec2, Ireb2, Irf2bp2, Isl1, Itga9, Itm2b, Jade2, Jarid2, Jpt1, Kalrn, Kap, Kat2b, Kat6b, Kcna4, Kcnj12, Kctd6, Kdm2a, Kdm5d, Kit, Klc1, Klc2,
Klf9, Klhdc10, Klhl18, Klhl2, Klrd1, Klrg1, Kmt2a, Kpna6, Krt1, Krt33a, Ktn1, Larp1, Lgr4, Lims1, Lin28b, Lin7a, Lin7c, Lnpep, Lnpk, Lrig1, Lrp12, Lrp2, Lrrc49, Lrrc4c, Luc7l2,
Luzp1, Mab21l1, Maged1, Magel2, Magi1, Man2a1, Manf, Map2k1, Map3k1, Map7d1, Mapk10, Mapk6, Mapre1, Marcks, Mat2a, Max, Mbtd1, Mecp2, Med1, Med13l, Mettl9, Mia2, Mier1, Minpp1, Mknk1,
Mkrn3, Mmp16, Morc1, Mpc2, Mras, Mtch2, Mtcp1, Mtmr4, Mxi1, Myo18a, Ncald, Ncbp3, Ncor1, Negr1, Nkrf, Nlrp4b, Nlrp4f, Nol4l, Nova1, Npas3, Nphp4, Npr3, Npy6r, Nr0b2, Nr3c1,
Nrp2, Nrxn1, Nsmce4a, Ntan1, Nudt2, Nudt4, Nup37, Oca2, Odc1, Odz2, Olig3, Onecut2, Opcml, Otud4, P4ha2, Paip2, Pak3, Pam, Pan3, Papolg, Patz1, Pcnp, Pde4b, Pde9a, Pdilt,
Pdxdc1, Per2, Pfdn2, Pfn2, Pgp, Pgr, Pgrmc1, Phox2b, Pianp, Pik3r3, Pikfyve, Pip4k2b, Pip5k1b, Pitpnc1, Pkd2l1, Pknox1, Pla2g4a, Plat, Plcl2, Plek2, Pnma8a, Pnn, Poglut2, Pogz, Pola1,
Polr2c, Polr2m, Pou2f1, Pou4f2, Ppm1d, Ppp1r17, Ppp2r5c, Ppp2r5e, Ppp3cb, Prb1b, Prkaa2, Prmt8, Proser1, Prpf4b, Prrx2, Prune2, Prx, Psd3, Psip1, Psma1, Pspc1, Ptbp2, Ptf1a, Ptpn5, Ptpn9,
Ptprd, Ptprk, Qki, Rab27b, Rab5b, Rad18, Rap2c, Rapgef2, Rapgef6, Rbbp7, Rbm4, Rbm5, Rce1, Reps2, Rgs14, Rgs20, Rgs7bp, Rhoq, Rnf103, Rnf152, Rnf169, Rpia, Sar1b, Sash1, Sbno1,
Scaf11, Scin, Scn10a, Scn8a, Sdc2, Sec14l1, Sec31a, Sel1l3, Selenop, Sema3a, Septin11, Septin3, Sertad2, Sez6l, Sfpq, Shoc2, Shtn1, Slain1, Slain2, Slc10a2, Slc12a7, Slc1a2, Slc24a5, Slc25a24, Slc25a28,
Slc30a1, Slc39a6, Slc4a4, Slc7a3, Slitrk3, Slitrk5, Smarca2, Smarcad1, Smg1, Snap23, Snap25, Snx16, Snx22, Sorcs3, Sp4, Spag9, Spats2l, Spidr, Spmap2l, Spp2, Sptbn1, Spty2d1, Srgap3, Srsf1, Srsf5,
Ssb, Ssr1, Sstr1, St8sia1, Stag2, Stk35, Stmn2, Sub1, Sumf1, Sumo2, Suz12, Sybu, Syncrip, Synj2, Sys1, Tacc1, Tacstd2, Taf4, Tanc2, Taok1, Tardbp, Tbc1d8b, Tbca, Tbp, Tceal5,
Tdrkh, Tead1, Terf2, Tex14, Tfdp2, Tgfbr2, Tgfbr3, Tgif2, Tmc1, Tmcc1, Tmeff1, Tmem107, Tmem178, Tmem202, Tmem71, Tmpo, Tmx3, Tnpo3, Top2a, Top2b, Tor1aip2, Tpm3, Trafd1, Trim3, Trim44,
Trip12, Trmt11, Trp53bp2, Trp53inp1, Trps1, Tub, Txk, Ube2c, Ube2l3, Ube2z, Ubn2, Uhrf2, Uimc1, Usp11, Usp21, Usp33, Vps37d, Washc4, Wbp4, Wdr72, Wee1, Wnk4, Yipf4, Ypel5, Ythdf2,
Ythdf3, Ywhag, Zbtb18, Zbtb34, Zbtb44, Zc3h18, Zc3h6, Zcchc2, Zcchc8, Zdhhc13, Zeb2, Zfhx3, Zfp263, Zfp36l1, Zfp516, Zfp655, Zfp704, Zfr, Zic3, Zkscan1, Zmpste24, Zmym2, Znfx1, Zswim5

Regulator: mmu-miR-743b-3p
